Organism: Homo sapiens
Source: miEAA, miRPathDB GO Biological process mature

microRNAs (1):
hsa-miR-125b-5p

microRNA set: pore complex assembly
